shortened PQ interval
Mus musculus, Mouse Genome Informatics, Mammalian Phenotype annotations of single-gene genotypes

decrease in the length of time between the beginning of atrial depolarization and the end of atrial repolarization (or recovery), measured by the interval from the beginning of the P wave to the end of the Q wave

Identifier: MP:0011954
Parent terms: is a abnormal PQ interval

Genes whose perturbation gives this phenotype (14):
- Ano6 (anoctamin 6): Ano6<em3(IMPC)Tcp>/Ano6<+>
- Cldn12 (claudin 12): Cldn12<tm1.1(KOMP)Vlcg>/Cldn12<tm1.1(KOMP)Vlcg> PMID:31511021
- Cldn19 (claudin 19): Cldn19<tm1.1(KOMP)Vlcg>/Cldn19<tm1.1(KOMP)Vlcg>
- Drc11 (dynein regulatory complex subunit 11): Iqca1<em1(IMPC)J>/Iqca1<em1(IMPC)J>
- Elmod1 (ELMO/CED-12 domain containing 1): Elmod1<tm1b(EUCOMM)Hmgu>/Elmod1<tm1b(EUCOMM)Hmgu>
- Enox1 (ecto-NOX disulfide-thiol exchanger 1): Enox1<tm1.1(KOMP)Vlcg>/Enox1<+>
- Ermp1 (endoplasmic reticulum metallopeptidase 1): Ermp1<tm1.1(KOMP)Vlcg>/Ermp1<tm1.1(KOMP)Vlcg>
- Esrra (estrogen related receptor, alpha): Esrra<tm1.1(KOMP)Vlcg>/Esrra<tm1.1(KOMP)Vlcg>
- Gjd3 (gap junction protein, delta 3): Gjd3<tm1.2Kwi>/Gjd3<tm1.2Kwi> PMID:16571663
- Gpbp1 (GC-rich promoter binding protein 1): Gpbp1<tm1b(EUCOMM)Wtsi>/Gpbp1<+>
- Gsta4 (glutathione S-transferase, alpha 4): Gsta4<tm1b(EUCOMM)Hmgu>/Gsta4<tm1b(EUCOMM)Hmgu>
- Kel (Kell metallo-endopeptidase): Kel<tm1Slee>/Kel<tm1Slee> PMID:19544475
- Sorbs2 (sorbin and SH3 domain containing 2): Sorbs2<tm1.1(KOMP)Mbp>/Sorbs2<tm1.1(KOMP)Mbp>
- Sycp3 (synaptonemal complex protein 3): Sycp3<tm1.1(KOMP)Vlcg>/Sycp3<tm1.1(KOMP)Vlcg>
